Organism: Homo sapiens
Source: Probes & Drugs

Targets (6):
- GSK3B (glycogen synthase kinase 3 beta): biochemical pActivity 6.3
- CDC42BPG (CDC42 binding protein kinase gamma): inhibitor; biochemical pActivity 5.66
- GSK3A (glycogen synthase kinase 3 alpha): biochemical pActivity 6.3
- TNIK (TRAF2 and NCK interacting kinase): inhibitor; biochemical pActivity 5.85
- NLK (nemo like kinase): inhibitor; biochemical pActivity 5.86
- MYLK3 (myosin light chain kinase 3): inhibitor; biochemical pActivity 5.84

Compound: SB-732941
